Organism: Xenopus laevis
Source: Gene Ontology annotations
Aspect: biological process
Evidence codes: IEA electronic annotation

Genes annotated directly (2):
- ripk2.S (receptor interacting serine/threonine kinase 2 S homeolog): acts upstream of or within, IEA
- ripk2.L (receptor interacting serine/threonine kinase 2 L homeolog): acts upstream of or within, IEA

GO term: cellular response to muramyl dipeptide
Any process that results in a change in state or activity of a cell (in terms of movement, secretion, enzyme production, gene expression, etc.) as a result of a muramyl dipeptide stimulus. Muramyl dipeptide is derived from peptidoglycan.
Identifier: GO:0071225
Parent terms: is a response to muramyl dipeptide; is a cellular response to nitrogen compound; is a cellular response to oxygen-containing compound
